Organism: Aspergillus nidulans FGSC A4
Source: Gene Ontology annotations
Aspect: molecular function
Evidence codes: IBA biological aspect of ancestor; IMP mutant phenotype

Genes annotated directly (1):
- ANIA_01502 (protein nagA): enables, IMP PMID:12450128; IBA

GO term: beta-N-acetylglucosaminidase activity
Catalysis of the hydrolysis of terminal non-reducing N-acetyl-D-glucosamine residues in N-acetyl-beta-D-glucosaminides.
Identifier: GO:0016231
Parent terms: is a beta-N-acetylhexosaminidase activity
